GO term: mitochondrial transmembrane transport
Species: Candida albicans SC5314
Database: Gene Ontology annotations
Description: The process in which a solute is transported from one side of a membrane to the other into, out of or within a mitochondrion.
Identifier: GO:1990542
Parent terms: is a mitochondrial transport; is a transmembrane transport
Child terms with annotated genes: import into the mitochondrion (21); mitochondrial L-ornithine transmembrane transport (4)
Aspect: biological process
Evidence codes: IBA biological aspect of ancestor

Genes annotated directly (1):
- CAALFM_C109470CA (uncharacterized protein): involved in, IBA

Further genes annotated to more specific terms (25):
- ARG11 (Arg11p)
- CAALFM_C100460WA (uncharacterized protein)
- CAALFM_C302620CA (pyruvate transporter)
- CAALFM_C402080WA (uncharacterized protein)
- CAALFM_C500350CA (uncharacterized protein)
- CAALFM_CR04920WA (uncharacterized protein)
- CAALFM_CR08610WA (mitochondrial pyruvate carrier)
- FMP28
- MDJ2 (Mdj2p)
- MGE1 (Mge1p)
- PAM16 (import motor complex subunit)
- PAM17 (Pam17p)
- PAM18 (Pam18p)
- TIM17 (protein transporter)
- TIM21 (Tim21p)
- TIM23 (protein transporter)
- TIM44 (protein translocase subunit)
- TIM50 (protein translocase subunit)
- TOM20 (Tom20p)
- TOM22 (Tom22p)
- TOM40 (Tom40p)
- TOM7 (Tom7p)
- TOM70 (protein channel)
- YMC1 (organic acid transporter)
- YMC2 (Ymc2p)
